GOBP_RESPONSE_TO_L_PHENYLALANINE_DERIVATIVE
Mus musculus, MSigDB 2026.2.Mm, GO biological process

response to L-phenylalanine derivative

Exact source: GO:1904386

Members (7):
Ppp1r9b Gclm Gclc F7 Hspa9 Tomm70a Crls1
